Organism: Caenorhabditis elegans
Source: Alliance of Genome Resources disease annotations
Evidence codes: IEA electronic annotation

Associated genes (5):
- ace-3 (Carboxylic ester hydrolase): marker via orthology, IEA based on Ache (Rno)
- adah-1 (adenosine deaminase): marker via orthology, IEA based on Ada (Rno)
- ace-2 (Carboxylic ester hydrolase): marker via orthology, IEA based on Bche (Rno)
- ace-1 (Acetylcholinesterase 1): marker via orthology, IEA based on Ache (Rno), Bche (Rno)
- ace-4 (Carboxylic ester hydrolase): marker via orthology, IEA based on Ache (Rno)

Disease: leptospirosis
A primary bacterial infectious disease that involves systemic infection, has material basis in Leptospira, which is transmitted by contact with water, food, or soil containing urine from the infected animals. The infection has symptom jaundice, has symptom chills, has symptom fever, has symptom muscle pain, and has symptom hepatomegaly.
Identifier: DOID:2297
Synonyms: cane cutter fever; Fort Bragg fever; leptospira canicola infection; leptospira canicola infections; leptospiroses; leptospirosis canicola
Parent terms: is a primary bacterial infectious disease; is a Spirochaetales Infections; is a Gram-Negative Bacterial Infections
